multiple epiphyseal dysplasia with myopia and deafness
Rattus norvegicus, Rat Genome Database disease ontology annotations

A syndrome characterized by typically mild epiphyseal dysplasia, progessive myopia, retinal thinning, crenated cataracts, conductive deafness and brachydactyly that has material basis in heterozygous mutation in the COL2A1 gene on chromosome 12q13.11.

Identifier: DOID:0111348
Synonyms: EDMMD; multiple epiphyseal dysplasia, Beighton type; multiple epiphyseal dysplasia-myopia-deafness syndrome; multiple epiphyseal dysplasia with myopia and conductive deafness
Parent terms: is a autosomal dominant disease; is a myopia; is a multiple epiphyseal dysplasia; is a syndrome; is a Conductive Hearing Loss
Evidence codes: ISO sequence orthology

Genes annotated directly (1):
- Col2a1 (collagen type II alpha 1 chain): ISO from CTD; ISO from OMIM; ISO from ClinVar PMID:11668615
